Set: MP:0004816 abnormal class switch recombination
Species: Mus musculus
Database: Enrichr library MGI Mammalian Phenotype 2017
Set type: genes associated with a phenotype

Genes (58):
Esr1, Xrcc5, Igha, Atm, Tnfsf13, Nfkb1, Trp53bp1, Ifngr2, Bcl3, H2ax, Rnf168, Mdc1, Dock2, Ccr7, Ltb, Aicda, Zap70, Batf, Icosl, Ung, Il2, Rnf8, Pms2, Cd37, Ercc1,
Map3k14, Rif1, Irf4, Igh-8, Ighm, Rag1, Hoxc4, Vav2, Exo1, Dbr1, Ptgs2, Mir155, Nfkb2, Arid3a, Cd3e, Tnf, Ruvbl2, Stat6, Lyn, Sppl2a, Tnfrsf13b, Cd40lg, Nfil3, Bach2, Prkdc,
Cyld, Fli1, Smad7, Cr2, Msh2, Lta, Zeb1, Cd79a
